Disease: GM1 gangliosidosis type 3
Species: Homo sapiens
Database: GenCC gene-disease validity submissions
Identifier: MONDO:0009262

Genes (1):
- GLB1 (galactosidase beta 1): strong (autosomal recessive, Genomics England PanelApp); strong (autosomal recessive, Labcorp Genetics (formerly Invitae)) PMID:1353343 PMID:1907800; supportive (autosomal recessive, Orphanet) PMID:24156116; definitive (autosomal recessive, G2P) PMID:1606711 PMID:1907800
